# interleukin-1 beta production

Organism: Mus musculus
Source: miEAA, miRPathDB GO Biological process mature

microRNAs (2):
- mmu-miR-1943-5p
- mmu-miR-369-5p
